Organism: Homo sapiens
Source: Harmonizome dataset DrugBank Drug Targets
Set type: drug
Association: protein-drug associations by manual literature curation
Measurement: association by literature curation

Genes (9):
- CYC1 (cytochrome c1)
- UQCR10 (ubiquinol-cytochrome c reductase, complex III subunit X)
- UQCR11 (ubiquinol-cytochrome c reductase, complex III subunit XI)
- UQCRB (ubiquinol-cytochrome c reductase binding protein)
- UQCRC1 (ubiquinol-cytochrome c reductase core protein 1)
- UQCRC2 (ubiquinol-cytochrome c reductase core protein 2)
- UQCRFS1 (ubiquinol-cytochrome c reductase, Rieske iron-sulfur polypeptide 1)
- UQCRH (ubiquinol-cytochrome c reductase hinge protein)
- UQCRQ (ubiquinol-cytochrome c reductase complex III subunit VII)

Gene list: 2-NONYL-4-HYDROXYQUINOLINE N-OXIDE
Link: http://www.drugbank.ca/drugs/DB08453
